axon (GO:0030424)
Caenorhabditis elegans, WormEnrichr library GO Cellular Component AutoRIF Predicted zscore

Set type: genes predicted for the term from their co-expression with genes already linked to it

Genes (200):
acy-1, aex-3, agr-1, ajm-1, alg-1, apa-2, apl-1, atgp-1, attf-4, B0198.3, bam-2, bug-1, C02B10.3, C11E4.6, C29H12.6, C35E7.4, ccb-1, cdh-1, cdh-9, cdka-1, cest-19, cfi-1, che-12, che-3, chts-1,
cla-1, clip-1, cmk-1, cpna-5, ctbp-1, ctn-1, daf-19, daf-3, daf-5, ddr-1, ddr-2, dep-1, dgk-1, DH11.5, dip-2, dlg-1, dpy-21, dsh-1, dyc-1, dyn-1, dys-1, egl-19, egl-2, egl-30, ephx-1,
exc-7, F07A5.4, F10E7.9, F10G8.8, F11D5.1, F25F8.1, F26F12.3, F28E10.1, F32B5.7, F33G12.6, F38B6.6, F42C5.9, F47G4.4, F54C8.6, F54E4.3, F57A8.1, fln-2, fmi-1, fmil-1, frm-3, ftt-2, gbb-1, gid-2, gogo-1, gpa-7,
gpb-1, grdn-1, H10E21.5, hda-4, hif-1, hlb-1, hlh-30, inx-1, jac-1, jip-1, jmjd-3.1, jnk-1, jph-1, K05F1.6, K09F5.6, klc-2, kpc-1, lad-2, ldb-1, let-526, lgc-39, lin-14, lin-17, lin-59, lrch-1,
M02E1.1, madd-2, magi-1, mapk-15, marc-5, max-1, mfsd-6, mig-10, mig-39, miz-1, mpz-1, ncam-1, ncx-3, nep-21, nhl-3, nhr-1, nhr-3, nlr-1, nrx-1, olrn-1, pac-1, pitp-1, plc-1, plx-2, ptl-1,
ptp-1, ptp-3, ptr-5, qui-1, rbf-1, rgs-6, rig-1, rig-3, rpm-1, rsf-1, sad-1, sax-3, scd-1, sem-4, set-19, shn-1, sipa-1, slo-1, sma-9, spc-1, spv-1, sup-12, sup-37, syd-1, syd-2,
syd-9, syg-1, syg-2, T13H5.1, T28D6.4, tag-278, toca-1, tpa-1, ttx-1, ttyh-1, twk-2, unc-1, unc-10, unc-103, unc-13, unc-14, unc-16, unc-18, unc-2, unc-33, unc-36, unc-41, unc-43, unc-44, unc-51,
unc-53, unc-6, unc-7, unc-70, unc-73, unc-79, unc-80, unc-83, unc-9, vab-3, W03G11.4, W06H8.6, Y39G10AR.11, Y43F8C.3, Y54G2A.26, Y64G10A.7, Y67D8C.9, Y73F8A.5, Y97E10AR.1, zag-1, zfh-2, zfp-1, ZK265.7, ZK287.1, zoo-1
